Damaliscus pygargus: curated Gene Ontology annotations
Source: UniProt-GOA
Evidence codes: ISS sequence or structural similarity

mitochondrial inner membrane (cellular component, GO:0005743)
- MT-CYB (Cytochrome b): located in, ISS
